Disease: Abnormal eye physiology
Species: Homo sapiens
Database: DisGeNET, all sources
UMLS: C4022924
Class: Pathologic Function

Score 0.1 to 0.3 (6):
- APOB (apolipoprotein B)
- LDLR (low density lipoprotein receptor)
- LDLRAP1 (low density lipoprotein receptor adaptor protein 1)
- ABCG5 (ATP binding cassette subfamily G member 5)
- ABCG8 (ATP binding cassette subfamily G member 8)
- PCSK9 (proprotein convertase subtilisin/kexin type 9)
